tRNA (guanosine(34)-2'-O-ribose)-methyltransferase activity
Nakaseomyces glabratus CBS 138, Gene Ontology annotations

Catalysis of the reaction: guanosine(34) in tRNA + S-adenosyl-L-methionine = 2'-O-methylguanosine(34) in tRNA + H+ + S-adenosyl-L-homocysteine.

Identifier: GO:0106340
Synonyms: tRNA (guanosine(34)-2'-O)-methyltransferase activity
Parent terms: is a tRNA (guanine) methyltransferase activity
Aspect: molecular function
Evidence codes: IEA electronic annotation

Genes annotated directly (1):
- CAGL0H10252g: enables, IEA
